stomach (part 2 of 3)
Sus scrofa, TISSUES (Jensen lab), experiments channel; confidence from 1 to 5

A dilatation of the alimentary canal of a vertebrate communicating anteriorly with the esophagus and posteriorly with the duodenum.

Identifier: BTO:0001307
Parent terms: part of gastrointestinal tract
Child terms with annotated genes: stomach smooth muscle (9019)
Aspect: BrendaTissueOBO
Further genes annotated only to more specific terms: 368

Genes annotated directly: confidence 1, Array, continued:
CD83 MAPKAPK2 A0A5G2RGZ8_PIG CTNNBL1 ELL2 TTK PDGFA WDR12 TRIM39 PLAT MIR95 CASC3 A0A5G2QDW9_PIG RMP64 SUSD4 CHD1 DDX28 MTHFD2L NPAT MRTFA TRAPPC14 CRELD2 NEMP2 BUD31 TMC4
GIT1 ADCY6 ATP1A4 SYNPO2L STK36 MNAT1 ACKR4 ADORA3 RAD21 TTC4 ENO4 ZBTB26 GALP FKBP15 MPC2 AATF LOC110259104 TNFAIP3 PPHLN1 LCP2 ZNF385D C5H22orf23 DNASE1L1 SENP3 NRDC
SPATA3 AIFM1 DDHD1 MTOR UBE3B UBE2L6 NUDT21 SESN1 ALKBH8 TMEM203 OXSM TBX19 BRD3 IGSF1 HCFC1R1 MAGOHB CH25H DTWD1 BLZF1 CEBPA DPM2 GMCL1 SYNDIG1 COG5 STEAP3
RARS1 RBM12B ZNF613 RDH14 RMC1 LRRC73 MLST8 OGFOD1 MRPL53 SLC8B1 TNS2 BICRA METTL16 MSX1 SLC16A9 POU6F1 ALG5 EML2 YDJC MYO5C HVCN1 PCDH7 USP19 USF2 ASAH2
MYLIP P2RY4 CXorf21 MFN2 PACSIN1 MNDA ATAD2 NKAP C5orf15 KIF21A GPR137B ESS2 PPP1R12C MIR181A-1 ANGPT2 TAF10 AP5S1 RNF5 NCKAP1L PRKCE ZNF830 TBC1D2B SNTB1 CNTNAP5 MTCP1
B4GALNT1 HDAC5 TFAM MPLKIP IPO13 ANAPC4 VTI1B ARHGAP39 FBXL19 LOC110259265 YKT6 EIF3M DCPS RSRC2 MERTK RAB31 NIPAL3 STK40 CRACD ADORA1 RFC1 EIF2B5 SLC6A17 HACD4 VDAC1
KCTD5 VWA5B2 MMP1 F2RL2 PRSS22 TP53 ZMAT5 A0A5G2QIM0_PIG NRARP MDN1 SGO2 FILIP1L UNG FOXE3 ZNF346 SUMF1 NT5M FASTKD4 SH3KBP1 TXNDC17 OMA1 LOC100153468 MTMR14 GTPBP1 PUS3
CLNS1A CRTC2 TMEM129 WDR77 USP37 HOXA5 HOXD4 ITGB1BP1 UTP6 KLF9 PYROXD1 CLDN7 SMPX ARHGEF6 SACK1A TMEM26 NPL SAP30BP DHX30 TRAF2 STK17A TRPC4 CUEDC1 FAP DENR
MAPKAPK3 CIAO1 FBRSL1 TADA2A TNFSF12 PHETA2 USP2 STX2 PSMC2 ST8SIA2 LOC100152206 RHOB RAB13 EDC4 DTNBP1 FLOT2 CARD19 MTARC1 WDR25 NUP155 SLC7A2 METTL25B PARD3B NUDT16 FTSJ1
F1SCQ0_PIG DCAF11 MRPS25 GLRX3 GARS1 BAIAP2 NR4A3 ME2 ELL ZFYVE9 CCDC71 ZNF518A ANKS6 SESTD1 SNRPD3 RNFT2 JPH1 UCP3 PRKCZ CORO6 PREP PLEKHG2 MCEE BBLN BICD2
VASH1 BMP5 ANKRD60 CDIP1 ZMIZ2 CYP4A24 LOC100519177 PSMB9 MRPS11 INTS11 IGF2BP2 AHI1 LOC100153240 EFS EDA KCNQ4 VEGFD WNK2 CLEC3B TLDC2 IQSEC3 UBTD1 GIGYF2 GRIA1 AGO2
PPIH UNC45A ST6GALNAC1 A0A286ZHX0_PIG RNF123 UTP14A NSD2 GPD2 SST SLC5A8 PPP1R10 JAML SYCE2 ZNF385A CHST15 ADCYAP1R1 PRKCQ B4GALT2 ZBTB2 THYN1 PNO1 SS18L2 PRAP1 OGG1 SMURF1
TSR3 CD40 RHOT1 UBTD2 ABTB1 MUC20 ADRA1B CENPK TG UBN1 TTC1 ARHGEF39 TBC1D31 FCSK SOBP FCF1 VAMP4 MYO5A NPC1 BECN1 KCTD6 WDR37 LOC100154042 TLNRD1 CHFR
SUMF2 MAP3K8 BAK1 DTX3 CFAP70 SCRT1 HNRNPD PML GUSB LDLRAD3 GDF11 HCFC2 CCM2 ZNF507 SFT2D2 XPNPEP2 BUB1B TOP1 CDK8 MSH4 TGFB2 PPARGC1B USP8 FCHO2 LRRC45
AFG2B CHCHD5 CCNC MIR124A-2 RNF224 SHISA9 G2E3 C9orf72 MIR212 PSD3 RP1L1 A0A287BQ31_PIG CXCL10 CHADL RALGDS DLD SLC35H1 RPS27L CPLX1 C7orf25 TAMALIN PAQR9 SHISAL1 SNAP91 TSR2
FOXO4 MAPK6 MDM4 AGK DSG1 UMPS ANXA1 UBASH3B DCTN2 NUP205 UCK1 TATDN2 ALDH5A1 MRPS34 METTL3 DCAF8 AOPEP COPS7A DHX8 PIM1 TAF1A OPA1 PUF60 TMED3 NANOG
BMPER GMNN CBFA2T3 ACE CSF2 PPP2R5B ITGB5 STRN4 EXOSC6 MAML3 CLCF1 HYI MIR30D ZSWIM6 TWF2 MTHFD1 CPE ACOT8 AIF1 CEP104 PPP6R1 ASAP3 WDR76 RASGEF1B DYRK2
TRAIP CIZ1 C6orf62 COG8 MAST2 VPS13B TBC1D8 NDUFS6 FITM2 DPP6 EPC2 C4BPA RAB11FIP5 ERICH1 CARM1 ME3 LOC100152940 NPTX1 CLCC1 APBB1 LOC100155138 THUMPD2 ASNSD1 CMAH FSCN1
ASB3 PRUNE1 SMG6 LOC110255217 AP1G2 MMP7 CEP85L POLD2 SLA-DMB ZDHHC7 SH2D7 PDGFRL SRRD ARID4A PRKRA ADGRA3 STK25 SYF2 PPL POGK WASHC4 JAM2 SLC35E4 DSTYK FCER1A
IL17D SSBP1 MPPED2 TIRAP C2CD2 MTG1 B3GALT5 STYX BLTP2 PARP11 FANCG ART1 RPL22L1 DDX56 VPS11 EDRF1 UNC119 MOB3C BST1 C14orf119 EIF3D CDC14A OFD1 SYNDIG1L WNT5B
IRGQ SHC1 TTC9C ENOSF1 FAM131C VSNL1 PRXL2C MED27 RLIM HERC6 ENOPH1 KCNE3 IRS1 ARHGEF40 NUDT1 SCN3A GNB1L LOC102164547 PCM1 TNFRSF11A MESD PREX2 HAUS7 LIMCH1 ATOSA
SLU7 MTO1 ACSF2 FAIM2 LOC100624131 UTP20 GART HOXB5 LSM11 PLA2G1B NDOR1 APOBEC3B PODXL SLC25A37 SCRN3 PPIP5K1 PCGF5 ACE2 TERF1 CWF19L1 TOR4A MORC2 RAI2 AASDHPPT SCN5A
CCDC88A TMEM245 FAT3 LZIC GLYCTK CENPW MRPL14 WDR24 TBC1D22A ADA TUSC1 ST7 CTNNBIP1 POLR3A SPRY3 GLA QTMAN GAREM1 C4orf19 ZAP70 LOC641352 SNORC A0A5G2RFA1_PIG KLHDC2 PPP6R2
MESP1 TMEM102 P3H4 CDH11 XPO4 CASTOR1 TBC1D15 ZNF467 ADAMTS19 DPP8 DLG3 SNAPC1 TOMM7 SFXN5 VBP1 LTBR STMN2 HEPACAM2 KIAA1549 SRCAP CTRB2 RBM7 NDUFA8 FOXN2 FZD10
KDM1B GNL2 EPHA5 MAMLD1 IGFBP6 CEP20 TMEM213 CAPRIN1 CLCA4 SELL FAM3A STX18 WWC2 WDR4 HEPH CRTAC1 MRPS27 FKBP5 PTRH1 ARID1B EDNRB LOC110259001 HSF4 CEP57 P2RX6
IFIT2 RAMP2 GRM7 EIF2D GIT2 GAS7 KBTBD7 CDK5RAP2 THUMPD3 LOC110257935 NARS2 CCDC102A APPL2 TOR1AIP2 ALDH1A1 UNC13B ENDOD1 BNIP2 FGFR1OP2 RUSC1 NT5E FAM20A CP RAB8B PSMD11
PTTG1 EBP TNPO3 MIOS FEZ2 HECA MTCL1 ETV1 SH3GLB2 SLC15A2 RHBDD1 ZMYM5 CHRD PTRH2 XRRA1 HSD17B7 LOC110255204 SP2 RIF1 RNF144A DGKA IFIT1 ZNF23 SBNO2 MGAT2
RAPGEF4 ANAPC5 TXNL1 DPYD ATOSB MCM4 LHFPL7 TUFM DNTTIP2 NIP7 RPL39 MRPS18B NHLRC2 CALHM2 LOC100520042 GNA14 SERPINB9 NEFL RIPOR2 CCNB2 CTTNBP2 A0A5G2QVQ2_PIG RALA NRSN2 TMEM140
CDC34 RNF152 BHLHA9 EFCAB7 GNPAT ATP2C2 ZNF687 RUFY4 PTOV1 METTL2A MTHFR HIPK3 PANK1 CCDC14 CTH SLC25A47 IMP3 SNRPD2 BDH2 IKBIP LOX DYM ZNRF3 PCMT1 PIK3R5
BZW2 RIMBP2 BCL9 CLC CCL28 BHLHA15 LOC110258642 ZFP14 SLC16A5 SUCO DAGLA MMS22L SLIT3 UFSP2 SLC1A3 MLH1 IL10RA ANXA8 AAMP ENTR1 NOX1 NOPCHAP1 C1QL3 HDAC2 LOC100622780
CXCR6 DOP1A ABCG1 IFT52 RPS11 SNX33 RHBDF2 UPB1 GAPVD1 ATR YIPF2 NME2 CA12 SH2D3C ACAT1 AKR1C1 SEPTIN1 OTUD7B WDR3 ZGPAT TEN1 RGS16 ZNF24 NLRP7 SYN2
BID SYTL1 FIS1 ZNF335 B9D2 MACO1 NEURL1 LOC100157955 STARD10 CYSLTR1 TYRO3 MYT1L TPRA1 LDLRAD4 BTBD9 ZNF697 SLC35E2 IL2RG ERCC6L2 ALKBH6 CRYZ ERBB2 SPG7 HS6ST2 HDAC4
TRIP11 BCAS4 VENTX TAF1B SEC61A2 RAD51B EMID1 ARL8B COA4 XYLT1 PHKA1 CD209 RBM14 TLCD3A SRM KLHDC4 KRT15 ZFC3H1 MSL1 LIN37 I3LAX9_PIG TLE3 NCOA5 PSEN2 MAD2L2
SKIC8 RPA3 RRP1B TMEM237 EFNB2 DYNC1I2 TRIM33 BCAP29 MIR342 DCTD GLI1 COL15A1 C4orf46 ENG GASK1A ZNF362 TRIM26 ATG14 LRRTM4 LOC100152428 GRK4 GIGYF1 UNC13D EXOC6B A0A5G2R0J5_PIG
VLDLR BCL7B AACS NQO2 USP6NL MANSC4 COMMD8 ZNF787 SLC2A11 STARD13 PGRMC1 ARPC3 FBH1 SYNGR3 FABP5 NCAPD2 CXCL13 ABCC10 PHKB STOX2 FOXJ1 MRPS15 DNAJB4 WNT1 SDC1
KLHL18 VWF TANC1 CASZ1 TADA2B CCDC39 SLCO2B1 PACSIN2 CATSPER2 DENND4A ATP6V0A4 ALPK2 PRMT7 INVS A0A5G2QGQ9_PIG SLC45A2 WDR26 RNF2 RICTOR SLC16A7 TMEM192 GALNT12 TCEANC2 STX3 GFRA4
PMPCB TGDS KLHL2 ADAMTS10 APEX2 CUTA BACH1 RCHY1 ARSL PGAM5 GRIK3 SLC5A9 MKKS SHPK ZBTB33 HEXD DUSP13B PDPN GTF2A1 TNIP1 RAB11FIP4 ACOT6 GSTA1 RANBP6 VARS2
NDUFA3 LPAR4 SEMA4C KCNU1 SPRY1 PAPOLG PDE10A ANO9 PTGS1 SDR42E1 NFATC2 LOC100620521 TAPT1 FNDC4 GTPBP2 PNKP RPUSD1 HYOU1 BCL11A RANGRF CROT PRKN CSRP2 ENTPD4 NEK4
RPTOR DTX3L SMC6 TINF2 MRE11 NAGLU ITGA8 PLCD3 DIO2 ssc-miR-296-5p UTP3 MMRN1 LOC100156766 TRNT1 HPS3 PLA2G2C N4BP2 ASCC1 SCD TUFT1 UBR3 VPS37A AKAP7 SCAF11 GPR55
TERF2IP MAP1LC3B SLC2A8 PPP2R5D CDKN2C HABP4 PTPN7 CYSRT1 KLHL5 LCOR A0A5G2R693_PIG FRAS1 TRAPPC13 COL17A1 DISP2 B4GAT1 PRPF6 ZCCHC7 CTBP2 TIMM29 B4GALT3 DGKD EVL DCX OSBP2
STIL MSRB1 NEK6 SFXN4 P4HA3 SP4 DALRD3 NKG7 LPCAT1 ELMO3 GSE1 KSR1 DNAAF8 IRF2BP1 ABHD18 ADAMTSL4 CCHCR1 PMEPA1 ERCC8 GRAP2 LMBR1L NMRAL1 INPP5B SNRNP35 PAX2
ING2 ZNF689 HECTD4 RXYLT1 TMEM117 NUP153 NDUFB4 ZNF268 HEXA SUSD3 MIR100 DLK2 ZNF618 INTS1 HIPK4 SFSWAP VPS72 PLXNB3 PPP1R8 AP3S2 ORMDL1 ATP6V1G2 MAZ TGS1 SPAG5
KIAA0513 NOB1 SLC3A1 CNOT10 INIP MFSD8 MLLT3 STX11 DHX57 WHAMM LRCH3 PYURF SFTA2 GSS KIAA0040 COPS8 LOC110255374 DENND2C CPT2 RACGAP1 SCO1 KLHL29 ZNF445 SEC31B AFF2
SLCO5A1 FIBIN HHLA2 ssc-miR-455-3p INPP5D RGMA TTC33 GPR173 GRHPR CELA2 PBK ND6 LOC110255326 PILRA SOST CAV2 FYB1 NUP210 TREX2 LHFPL1 HUS1 A0A287B6P1_PIG KNDC1 SPI1 A0A5G2QE41_PIG
PCYOX1L MIR1285 EPG5 NDUFA6 DBF4 KMT2B IL7 RRS1 SLC5A1 AMIGO3 SMARCE1 STX12 PRPF31 HSD11B1L GSTCD INO80 PLOD1 S100A2 FOXM1 ERFE ADAMTS5 SPPL3 KIF3B POLR2J ZNF76
NEK7 GPATCH1 DIP2B DUSP12 DIRAS3 UNC80 TRIM44 MPPE1 EVI2B ANKRD28 FGF23 C11orf54 ACVR2A MARVELD2 SDCBP2 LIPE EMG1 ODR4 PEAR1 TBCK LHX6 C11orf1 LMF2 SDSL MGAT4C
LBP LOC110258722 ADRB1 SSTR5 DOC2A OR4K2 GGH NXPE3 TAX1BP3 MKRN1 LRRC4 NIF3L1 EIF4ENIF1 MPHOSPH9 CD3G STAB1 RNF135 TBCE EPB41L2 GCN1 CCL21 LOC100517649 PKDCC CKAP2 SFMBT2
SRGAP1 VCF1 MAP4K1 C15orf39 SCLY ZNF516 CLCN5 MIR105-2 GABPB2 OSTC ABHD17C CASP8AP2 NUDT5 ELMOD3 STK3 SHQ1 FLYWCH1 SERPINB11 SRCIN1 ENSA COLGALT2 CSPP1 LOC100525471 THAP5 GPR180
GSKIP CLCA2 NBL1 EIF2B3 ssc-miR-199b-5p C16orf58 TMEM260 RNF214 RSRC1 FEM1C KLHDC10 ISM2 SCRN2 SNAI2 NELFB PLOD3 RPS6KC1 MIR503 TUBGCP4 NUP62 MKRN2 CYP2J34 FHL3 NELFA ARK2C
TTC39B TMEM239 TTC9 KCNK6 PABPC1L RTN4IP1 NSUN2 SLC12A9 OIP5 SPTLC1 HS2ST1 IQSEC1 TMEM101 RFFL BCOR CC2D2A PIAS4 PCCA VPS37D VMA22 RFX5 BOD1L1 MID2 PLAUR DLGAP2
NONO GON7 PSMA3 ESPNL ALG6 ARHGAP30 EPHB3 SCAF4 SLC41A2 MEGF6 OLFM1 LEO1 PLCL1 SLC33A1 CNTFR RASSF6 FAM117B ADAMTS12 WRAP53 ATP6V1D PSAT1 UCP2 TRERF1 PARP1 SNRPG
ADAM8 KCNJ11 SGMS1 ZFP30 SELENOO SCAMP5 CCDC137 TSFM PISD SETDB2 PRPF39 TFPI2 OASL CHRDL2 A0A5G2QKY7_PIG PI4K2A TRIM23 SLC26A1 MID1IP1 SLC26A6 MDFI BBS4 NKX2-4 ZDHHC17 TOMM20L
TBC1D17 ATP10D GULP1 AEN APLF OTOS MEPCE LRP11 NUP93 PPP1R26 POLR1H CSRNP3 PIP4P1 LOC100739490 GSTA4 SIDT2 CNNM4 EIF2S1 ESYT1 TRAF1 NEIL1 BCAR3 METTL6 CALCRL TRIM41
KCTD11 DYRK3 PLAAT3 RALGPS1 PUS1 GALE VRK1 LMTK1 TRIM21 PLIN3 LOC110259080 TOMM40 KCNB1 SPOP RASGEF1A NAPA POMT2 KLHDC7B MYO5B PDSS1 CIB2 IL34 PAFAH2 MIR185 TTL
HOXC13 HADHB KIF21B FKBP4 XYLB CLPTM1L PRDM12 MPDU1 CEP97 TMEM39A HSPBAP1 SCNM1 ASB15 VPS16 HMBS ARHGAP31 HRH4 SLC45A1 ZDHHC2 TMEM65 GAL3ST1 KIF11 RELN PTPN4 RBM10
RHPN2 TRAT1 GOLGA3 RECQL SUGT1 ASAP2 F1RXJ8_PIG ANKS3 CIDEA ATP5MK SDF2L1 PPP2R2A LRRC8A OGFOD3 FOXF2 POLR2H WBP1 SLC68A1 ASPDH ECHDC3 NEURL3 NAA16 KATNA1 GLE1 VASH2
WDR45 SH2B1 ZBTB37 EDAR TCF23 MNMIP1 ITGA5 MTMR1 CD69 AP4E1 MAFK TRPM6 ITGAE OTUD4 NPHP3 NECTIN3 MYO9A RCOR3 ANTKMT CTNNA3 FAM3D DDX20 XPOT RPL22 RGP1
UTP23 NAV3 MIMS2 A0A287B4H3_PIG NMNAT2 ACADM RAB15 DHX58 SLC52A2 SYNJ1 NME3 LAMP1 DNAJC17 CHI3L2 MXD4 RBM42 ENDOV NPAS2 WDR47 TMEM131L UBA7 CCNK ILDR1 MARVELD3 RFX1
EME1 NLK LRP8 DNAJA3 PMS2 MBTD1 CDADC1 KLHL35 APCDD1L CCR10 COL9A2 PKLR GGPS1 PRDM10 DRG1 JADE2 ZNF511 PAPPA NRIP1 AGL UXS1 EPHA2 NEDD1 TNFAIP8 LAS1L
SOCS4 AFG1L MPHOSPH8 CEP170B ADAM22 LOC100514282 ESRRB SEC22A PRICKLE3 CHST11 ZCCHC4 PHACTR3 SKA3 RNF41 TM4SF18 SMPD2 SLC35F1 RPAP3 SDF2 C5orf34 RANBP17 SLC4A1AP THOC7 BICC1 LANCL1
PRR5 GTF3C3 GPD1L FAM8A1 RWDD1 RABL6 C6orf52 LOC100524737 REPS2 UFC1 A1BG FOXA2 MIR874 OR51E1 PTCD2 RGS10 ZNF541 TSC22D2 RBM22 BTBD17 LOC100524873 FAM217B DNAL1 ADI1 GPRC5B
MFAP3 RNASEH1 RPS19 KIF17 THAP12 KATNIP VIPAS39 LOC100154959 PAQR6 SH3PXD2A F1S975_PIG REPIN1 LRRC2 WDR43 SOWAHB RAB37 KDM4A A0A5G2R0P8_PIG APEH FASTKD3 SLC41A1 COPS9 ZMAT3 PARP3 ICE1
IL15RA CYP39A1 SCNN1G ACTA1 TTLL5 TRIM25 TUBGCP2 NAB2 SLC28A1 COQ8A MMP23 MIR99B ZNF280B DMAP1 ABCB9 SLC16A13 DENND10 MIR192 IL22RA1 LTN1 SIN3A SLC25A25 DYNC1LI1 E2F6 AGA
LOC100513346 STIM2 ARL2 BOLA1 BAX ALG8 SEMA6A MCUR1 AP1AR FLT3 OPHN1 DBT MYBL1 LLPH SLC8A2 FTH1 CENPV TBCCD1 CLASP2 RNF19A RPL17-C18orf32 DAB1 ATP5MG C3H2orf42 RWDD4
CREBZF DACT2 KCNJ2 CCDC69 CCNT1 BOC ANAPC7 MEGF11 SNUPN RCAN2 ZNF7 LRIG3 CDC25A SNRNP40 GCLM ABHD3 ALKBH2 GRK7 ST6GALNAC6 ADGRG5 STX6 INTS2 TDG LOC100520401 KCNE1
NCCRP1 DAO PPARA POLR1B FCRLA RAP1GDS1 COL4A5 ZNF281 ANKZF1 GNL3L NUP107 CCDC125 REV1 CUL5 GARIN5A NOS1AP KIFAP3 TGFBR1 C12orf10 SAMD5 FUNDC1 MRPL22 MIR218-1 NR5A1 CLN8
MROH6 RHOF FRMD3 TCHHL1 SMPD3 PKN3 EPDR1 LRRC3C SMPD1 RPP25L PTGR1 BPIFA1 CEP41 EXD2 ATP8B2 L2HGDH GTF2E2 KIF2C SCNN1D HP RPS6KA5 VIPR2 PITX2 BTG3 CRYL1
SELP GFAP MRPS30 GSTO1 MIR133B SRD5A1 KMT5A ADAMTS13 NRIP2 PRPS1 TTF2 ARHGAP25 ITGAL PLCG2 NEK1 KLHL13 PAK6 OSGEP SBF1 PACC1 CADM3 PM20D2 SYT12 SORD GBE1
C8G IFNA1 CCKBR SLC35E3 PYROXD2 CYP2C293 ZBTB18 NEK8 OTULIN OMD MGAT5 ADARB1 PRR19 TSTD3 IFT22 SPRYD3 TGFBRAP1 KASH5 NKX2-8 LOXL1 ZNF142 TADA1 TMEM165 RNPEPL1 ROCK1
NPW BORCS5 HERC4 TSPAN11 KIAA2012 ASTE1 TRPV5 SLC25A34 MYRIP ABCD1 CLPB ANAPC15 PDP1 HRH1 GET1 CLTRN PAK3 SPINT1 ZDHHC18 MICALL2 MRPL2 BCCIP RFWD3 PARD6B MINDY4
COQ5 A1CF PCLAF CCDC88C PRND DNPEP PTPN9 USP28 HDAC7 UPF2 NRBF2 SLAIN1 SDCCAG8 TRIM13 KCNC3 AK1 GNL1 CAPN3 SPHK1 PPFIBP1 HEXIM2 JPH4 PPP2R2C SBSN MIR324
LOC100154128 CNPY3 NOL10 APBB2 SMPD4 CDON MIR323 C1RL CHIC1 MMP11 NR4A1 EMC2 NFRKB WNT10B ILF3 SLC49A3 PCIF1 PLPP6 ZRANB1 LOC100517524 GBP2 FAM178B KANSL2 HDGFL3 UBE2B
SPRYD4 NUS1 KCNK10 TULP4 RANBP10 PTCD3 CAMSAP1 BHLHE41 PUM3 CDK11 FBXO6 EPB41L3 OR10Z1 DHRS1 DNHD1 ORC5 CUL4B MORC3 DHFR GOLT1B FAM149A PRKAB1 TLR5 PGAM2 RINT1
NDUFB9 TMEM184C PRDM15 THBS1 AEBP1 ATG2A MRPS2 SMARCD2 CTSO TBC1D20 EN2 JMJD6 SCFD1 C20orf27 SS18 MIR34A TEAD4 PSMD14 CUX1 LOC100512926 HPS1 PYGO1 CNST MAP3K9 SPRY4
CRYBG1 PIGV C20orf194 SLC25A28 KLF1 HSD11B2 RNF40 PGM3 SIRT5 SLC27A3 LOC100524508 AURKB WDR20 LOC100524679 GRIN2C TRIM65 IER3IP1 HCRT SH3RF1 ARFIP1 MAD2L1 CPEB1 ARMC1 BRCA1 YBX2
NCAPH TOMM34 TRMT13 CHGB PRDM1 TMEM151B ZDHHC14 ARIH2 ZC3H3 CYTIP GPR37 SSRP1 CCN2 PPP2R5C EMC3 PALS1 GRAMD1C CSPG4 RAPGEFL1 SNX20 EXOG WDCP SPRYD7 TMEM201 RUVBL2
CCL24 CNNM2 FBXL18 ARL2BP NR1H2 SNRPE SRP68 RAB36 VAMP1 EHD4 CECR2 APLP1 HSPA13 GPHN DNAJC2 ZMYM4 ACSM3 TMEM168 RECQL5 SERPINA3-2 ISX RECK ZKSCAN8 LOC100625810 CLUH
HEMK1 WDFY3 RGL1 SLC27A4 UGGT2 DAP3 MMP9 LIPM FAM13C RIPK2 SUCLA2 MAP7D1 GMFG VIPR1 NOXO1 GNG14 HGF HAND1 OGFRL1 IQCE EXOC5 ABCA1 TSTD1 MTM1 TCFL5
CYB5A ANKRD27 AK2 METAP1D UPP1 MED24 RABGAP1L ZNF606 BLMH FBLN5 TINAGL1 ARID5A PPP1R16B AKAP10 DECR2 EMC9 SPRED3 RGS2 GALK1 SYNC TUBB1 HOPX CYP27A1 PTPN23 GREB1L
ARF5 PAF1 PREPL SERINC2 RNF139 GDPD5 GPT2 MRPL48 PCGF6 CCDC107 JARID2 IL12A TRIM27 GABRP VPS18 HAMP ERI3 EXOSC9 MRPL18 KHDRBS3 CHCHD10 LAMB3 TSC2 CDKN1A ARHGEF15
KDM5B SKIL ATG16L1 FAM78A SETD1B CYP2A19 ADGRL3 GEMIN5 HAT1 WNT4 KHK TMEM263 STRIP2 GNPDA2 TACC2 CELF1 ARF3 ARPIN WDR75 ECHS1 SNF8 LAMTOR2 CMPK2 VSTM4 NECAP2
NUBP2 WDR48 SARNP XPR1 RITA1 TYSND1 EIF2B2 VPS33A ssc-miR-28-5p GRIN2A TSEN15 SMARCC2 ARHGEF16 CYP7B1 MOSPD3 CDH16 PXDN VSTM2A TRDMT1 DNAJB2 PLCH1 ETFB ZMPSTE24 CREB1 SACK1F
UBXN7 MARK4 NAA38 TANC2 LOC100158167 ZNF674 INTS8 WNT9B ETV3 BCL3 ING3 RBM19 N4BP3 MAPDA SPRY2 GNRHR2 TTC24 NCKAP5L IMMP2L DENND3 AK8 ZNF18 PTPRG PDK4 TANGO2
NEU1 F12 EEF2 ZNF862 SLTM MYBBP1A TAF13 CD79A DUSP2 NAA35 CWC22 VCAM1 F1RJS7_PIG RASA3 DNAJC12 SLC25A43 BICDL1 TSTD2 STK32C PHKG2 FRK DDX18 CHST2 CIBAR1 NUBP1
NENF JPH2 LOC110255232 CASS4 AEBP2 ADCK5 WFIKKN2 ATP2B3 SNAPC3 PPP3R1 KTN1 GAB2 MTHFSD WDR11 NKX6-1 DDX1 ZNF174 ATRNL1 CHST12 IRF1 COL13A1 LMO4-2 CRYGN ALOX5 CABLES1
RTN4RL1 ZWILCH ARNT2 SGTB FAM234B PEX14 KCNG1 MIR184 RNASEH2B TRNAU1AP EDDM3B POLD3 TMEM51 MAP3K3 PRELID2 GCKR NIBAN2 HYCC1 LOC100521877 STARD7 HOXB3 LOC100521562 LOC102162486 RB1 RTRAF
RHOH LOC100156062 AP2S1 ANK1 LAPTM5 ADAMTS6 NDUFAF1 GPRASP3 ITGB6 TRDN CCDC9 CLN5 CLDN23 POLE3 PKP4 UROD NUB1 PDCD5 LOC100512210 NXT1 DDAH1 DNAJC22 LIMK2 AKIRIN2 GCC2
PDK2 KATNB1 ECHDC1 RHNO1 DIS3 ADGRF1 RAD18 DAZAP1 RAB4A TCERG1 EIF1B POT1 A0A5G2R6Z1_PIG CTNNA2 SUPT7L ITGBL1 TLE2 SENP5 TMEM115 TRIO TP53BP2 CLEC14A TBX3 NGFR PCSK9
CLK3 PER1 CORO2B PRSS55 A0A287B5Q2_PIG UBE2G2 APOA4 MRPS14 ACTR3B NCF1 ZNF106 HS1BP3 TRIM68 DIAPH3 HAPLN3 TMEM191C CCNQ GSPT2 FBXL4 GRAMD4 SLC25A40 MIR105-1 ZNF280C MCCD1 CEP164
HHEX NR1D2 ACER3 AKR1B1 MX2 DOCK1 CEP89 PRPF4 ARL11 CPT1B PRPH ENTREP1 TAFA3 PAN2 PTCRA SEC16B SPECC1L HPS5 ZNF26 EIF2AK1 LOC100516084 TBC1D14 USP45 LOC100738642 ZBTB8A
RHOQ GNL3 LOC100622424 CISH ZNF146 MTF2 MAK16 URM1 PFDN5 LOC100522130 BEST1 FAR2 KIF16B NIM1K MGMT XRCC5 OLFML2A AKT1S1 ZUP1 LOC100154182 WWOX NIN F1RN91_PIG CDC42EP4 CAMTA2
MAML2 ADRA2A BTBD1 CADM2 BANP MR1 UBE2T SYT1 INPP5J PLPP4 LHX2 SPPL2A TPT1 MEGF8 PLEKHM2 CAMKK1 CD22 USP40 STARD5 SDHD SLC35F5 GALNT5 KCNN4 SULT4A1 APOD
CLEC16A RHBDF1 NDUFB1 SEPHS1 SPIRE2 SLC9A3 GK IMP4 SSX2IP LMNB2 MAP1LC3A MIGA2 HR ANKRD40CL E2F3 ADGRB2 FGD5 TARS1 LRRN4 TNFRSF19 STRA8 GANC JAK2 POMT1 PRCC
MAU2 DCT ING4 RERG GHR CIC VMA12 SLC29A4 POLR1F TDP2 CLEC19A TMC7 PBXIP1 ACACA BMS1 CNKSR3 SEC14L1 RCCD1 DPY19L3 SRP54 LDB2 SPG21 TARBP2 PDPR C1orf198
SEMA3B UHRF2 CACNA1D LRSAM1 BLTP3A COL4A2 LHFPL4 PRDM6 RPS25 GRSF1 PHF2 SP7 WDR59 WDR62 KCNQ5 MRPL10 SLC25A27 DARS1 SLC61A1 KDM6B ITIH4 NTRK2 TMEM230 SLC35B3 RPL35
PHF23 TCF15 CYRIB NMT2 NPAS3 PSMD1 ALDH6A1 OSCAR NPTXR BRIX1 ANK3 RAP1GAP FGFR3 MALT1 CACNA1I ssc-miR-1249 SF3B6 SIM1 CDCA7L LOC396787 DENND2B FBXO17 JAG1 PPP1R35 CEP350
C2CD5 WAPL CHMP1A FAS SEPTIN9 SEMA4F EGFL7 TRMT112 C6H19orf33 ROR2 TMEM222 LEMD3 EYA2 MARCKS BDP1 PTCH1 ATP6V1C1 PDZRN4 SYNJ2 PLA1A ZNF134 LOC100524855 PRLR FJX1 COMMD3
RHOD SNAP29 FBXO30 AARS2 OSBPL10 ERH ELAC1 RARA LOC100151788 SORCS2 GOLGA2 GRIFIN RWDD2A TRIT1 TSNAX CCDC90B STON2 DPEP1 MIR320 KAT14 PHTF2 CSTF3 ZNF182 PLXNB1 UTP11
PLIN2 SCML4 THAP11 BMP6 GPX8 CNOT4 DCAF6 SEC61G ssc-miR-2366 STRIP1 PECAM1 STS-2 SMUG1 PEX6 TMEM145 RRP9 VPS54 RPRD1A IL33 SPATA20 MYO19 UBXN2A TMLHE ABHD5 DUSP10
ANKRD11 MLKL R3HCC1L EIF2AK3 FXN SPOCK2 APPBP2 ARHGAP27 CRADD ISOC2 USP12 PHB2 PEX13 SCARA5 MOSPD2 TRAPPC2B TMEM158 TRIM3 DUS1L KDM7A HAS2 MTFP1 LETM1 PACS1 DHX16
CTNND2 PLCD1 RHEB TMEM175 TUBA8 PLPP5 NDUFA5 NTF4 IGF2BP1 MRPL20 RNF144B POLG PPM1M ARID5B ZNF250 STK26 DMXL2 SLC11A1 PLK1 MARCHF6 TLR9 PHF14 CCL11 RCL1 SSU72
SCYL3 UTF1 ADSL DCAKD MIR149 CHRNA9 SIGIRR NME6 WDR86 KCNK15 ATPAF2 CRNN UNC45B GYPC SYNE4 BLVRA EDNRA PRSS16 MDK GUF1 KRT25 DLG2 PHB1 MAN1C1 NAAA
RIPOR1 ssc-miR-365-3p SGMS2 MAP3K13 PCSK5 MED25 FOXI2 CALY MMP24 LEMD2 ST8SIA1 IP6K1 KCTD2 ANLN MYCL C19orf54 SUPT6H ZNF276 REXO5 SIKE1 ATP6V1F PITRM1 HS3ST3A1 MIR504 DNAJA1
C9orf131 HEBP1 PRIM2 SDAD1 RFLNB POGLUT1 JMY MIR411 TTPAL OCIAD2 MRPL52 FAM149B1 RTCA MAN2C1 RET ENGASE ISG20L2 PDCD7 CCNJ MINDY3 POLL COMTD1 TBC1D8B INTS7 SIK1
MDFIC HBS1L PDE1A TSPO2 ADD2 GPC3 YPEL1 CARS2 CCDC24 DNAH12 PIP5KL1 TFEB LMTK2 LOC100513362 TNK2 CNP MED9 LOC110258087 C12orf29 ZBTB1 CCT6A THAP4 B3GNT5 MAP3K12 VAX1
AMIGO1 AUTS2 JUNB LOC100524016 DMXL1 TBC1D10A EFNA5 IFT46 TNRC18 CLDN5 SGPP1 GPR160 FAM53C LAMTOR1 MUSK GUCA2B LOC100154757 TMEM183A MVK SNX11 P2RY12 SMG5 ATP6V1B1 CDK2 MOB4
REST P2RX4 NKX2-1 AGAP2 SUPV3L1 TNS4 WDR31 ALAS1 DNAJC13 ATXN7L3 GINM1 MEX3A TBC1D19 DPCD MANBA LRRK1 C11orf80 PTPRU GTF2IRD1 SLC25A16 CD79B SUFU TAL1 HCLS1 NAPB
IMPA1 LMBR1 GATA2 NRAP CADM1 RBKS PCSK2 RGS6 SORCS3 RCBTB2 TMEM255A UNKL CDKN2AIP LMBRD1 TESK2 TLN2 BMI1 F1RYH2_PIG HLX ATIC NKX2-3 BRICD5 SEMA3A CFAP157 MCRS1
ZBP1 EPHB2 ADAR ADAM15 ZNF398 TLK2 KANSL3 SLC18A2 RMDN1 SGSM2 HSF1 APOE PLK2 GGA3 CLASRP PIP4K2C TSPO RNF114 AMFR DARS2 ZCCHC2 MYCN FAM193A SRSF10 LDLRAD2
PARP12 CABCOCO1 KYAT3 CSRNP1 RABGGTA TTC28 NR2F1 PPP1R9B PRKCH FLT1 PLEKHM3 NASP MIR181B-2 SLC12A7 CSF1 IFT57 TXLNG CITED1 EHBP1 INTS6 FAM76B CAMK1 NSFL1C JAG2 STUB1
LETM2 RNF157 PEX11A ZSWIM8 GPX7 ADSS2 ROR1 LOC100622590 KCNC2 CYB5R1 EXOC7 PYGB P2RX5 TTR RAD51AP1 NOTCH4 DNAJC16 CCDC59 PSME4 FUT1 ESCO1 CZIB HOXB2 F1SUX2_PIG PIGO
EPHA1 MRPL19 NR2C2AP RALGPS2 SPNS2 S100A14 GTF3C4 HMCES POLH NEURL4 TGFB1 TLCD1 CHD4 DESI1 HMGXB3 MRPS17 PHYHIPL MIS18BP1 PPP1R9A TMEM151A SLC46A3 ATG13 KDM4C JADE3 PAQR3
NR5A2 ANAPC2 APH1B SERTAD1 DMRTB1 ACER2 DNAAF5 LOC110258131 ANKMY2 MIER1 PLP1 PLK4 RNGTT TAF5L REM1 PDE4B LGR4 LHB-2 SLC35B2 KLF7 ABHD14A PCK2 CCN6 INPP4B GSTM3
SLC39A8 LOC100519473 RNF170 UBA6 MAIP1 ABHD10 PCED1A GPRIN1 RAD54B STK35 SNRPA1 CARD14 SOD3 TCEAL4 HSPH1 ABAT EPN3 SESN3 CD36 CRELD1 HES3 METRNL PCP4L1 CRLF3 K7GRN6_PIG
IGSF5 WFDC1 FUOM ARID4B RFTN1 CRACR2A VANGL1 PDCL PPM1F EMC1 FAM114A1 LYPD1 NDUFA1 LZTS1 DDIT4L FERMT1 ACKR1 LSM2 NGB PDPK1 EDN1 TRAP1 PDXK SERPINA1 TMEM268
TARDBP FILIP1 NTN4 VPS13A MAP4K4 C1orf74 ABL2 UBE2QL1 TBCB EPHB4 NFX1 TRMT9B GLMN POLR1E GPR132 VPS26C TRIM4 HPSE2 CSK DGAT1 HECTD3 RASAL2 FES SCAF8 SUN1
HEATR5A CHORDC1 DISP3 LOXL2 BACC1 UNC50 USP21 CADM4 SNX2 CSF3R LOC100738739 RPL38 LOC100516511 ZBTB6 CADPS2 POGZ IGSF8 LOC110258581 OSGEPL1 LOC100623999 MRRF BLOC1S2 TTC38 PTPA PPAT
PDYN POLR3B SLC39A1 AKAP17B CAPG STARD3 RBM27 PDP2 THBS2 ACTR8 ATOH8 GAS2L3 ARHGAP24 GADD45B TTC23 LCN2 PADI2 BRD10 LOC100521688 HSDL1 PNPLA2 MBD1 SF3B4 LOC100517771 PAEP
PLEKHG3 FGF12 POP4 MINDY1 DOCK10 CLIP3 CYP4B1 RBM15B CFP SLAMF7 MAGEF1 A0A287AX26_PIG ABRACL TAF11 PLEKHM1 B3GNT6 SLC19A1 SLC52A3 DNAJB3 PARS2 NSD1 SMARCAL1 MTX1 GFER FOS
ID1 P2RY10 LOC100157987 ARMC7 SNW1 GPATCH2 FRMD4B CASD1 ZFP92 MICAL1 MRPL12 STX4 PKP2 BLTP1 NFKBIA FHDC1 TRAF3 GLCE CNNM3 ATP5ME GGTA1 INTS9 BNIP1 AMN AHCTF1
ZNF365 TMEM259 VAC14 DPP9 TAF12 MRPL50 ZBTB35 AAR2 GPR108 BRD7 PICK1 CFAP97 TERF2 LRRC24 TENT5B ZNF770 FLVCR1 ZSCAN26 LIMD2 IL25 RAB35 NMD3 CBX8 SNRNP200 C1orf53
FBXO9 KLHL14 LIG4 TMEM44 MTMR10 CLEC7A OSR1 ALPK1 ssc-miR-139-5p SETD5 RPL27 NUTF2 KCNIP2 GRAMD2A COG1 SLC45A4 EOGT CPXM1 SEZ6L SHARPIN ANOS1-2 NUAK1 GSTZ1 CPOX TCP11L2
SLC43A2 LRRC57 DIPK2A ECI2 CPSF4 INSYN2A LOC100513868 GPN1 RBBP9 HMGA2 TKTL2 MRPS7 GGA2 SFI1 MEIS2 RUVBL1 DNAJC7 SP6 TATDN1 MTERF2 PHLDA2 RNF111 CHCHD4 DNAJC15 PSMD3
TM4SF5 LOC102158088 LOC100515643 HSPA14 THOC1 ADK NUP133 RAB29 LRIG2 THBD FHIP1B G6PC3 ADAT1 FBXO39 TTI2 COG7 MMP14 RANBP3 BET1 BACE1 MANF C15H2orf69 KCTD9 MMP12 URB2
PWP1 PRRG2 PIK3CD NOL11 RNASEK SKP2 FMO1 SLC35B4 CD248 CCNYL1 TCHP STAG3 ZNF512 NOVA2 NOX4 FNDC3A GADD45G CIITA PHF19 SLC18B1 PANX1 BICD1 SPAG1 TNNI1 PPP1R3G
LRTM2 MIR214 NKX3-1 MRPL35 SLC35F3 NUDCD3 CDKL5 LCORL IKZF5 RPE KIF3C NUP35 LINS1 LOC106510284 OR51E2 CSMD1 MC3R MAP2K5 LOC100524388 SFXN2 TTLL1 TBC1D22B PMM1 TRMT2A IL17RC
TRARG1 CEP131 PGP ORC1 MAN2A2 FBLIM1 LOC100157785 NEIL3 CSDC2 PTGES PRRT2 MIR1224 ARHGEF11 NSUN3 TM6SF1 ZNF428 NOC4L ARHGEF5 SREK1IP1 RBM18 CDKAL1 VAPA AGTR1 FGD6 MPZL2
ALS2 PIN1 VWA2 ZNF70 CDA GALNS RPL10L EFNA4 HELLS DMRTA2 HINT1 CDH6 TNFRSF1A RBM4B LAMA3 COL4A6 CARHSP1 GPATCH2L RAB3B HOXB6 ROBO4 NFATC2IP EBNA1BP2 CCDC22 DDX10
VSIG10 ICA1 ACOT9 APOA1 SMC2 MEMO1 LRR1 PSD WDHD1 CFAP58 CACNB3 VGLL3 NDUFS1 CFAP65 TMEM198 LMNA INS PRDX4 KIAA2013 VMA21 HOXB4 DNM1 TMEM79 F1S7L1_PIG GDPD2
PRR15 DYNLT3 PDZD11 GRAMD1A DOCK2 AARS1 CXCR4 PHF8 STIP1 ACAT2 THG1L PRICKLE2 LRP12 LOC100515551 MIDEAS GGA1 LOC100153366 NIPSNAP1 FBXO22 KIZ RABAC1 GK5 S100A10 GPD1 LRRFIP2
SUPT5H GPAM KIFC3 SACK1B DDX55 F8 LGI3 TRAPPC2L PSMB7 CRB2 BAIAP2L2 PTPRE LTBP2 SEMA4D KLHL32 TMEM135 PCDH15 STK16 CLEC11A SIRAL2 RWDD3 CD1D ASF1A NACC1 MYB
SOCS6 DCAF10 CCDC93 TRUB1 GTPBP10 NKAPD1 NCKIPSD CHODL EAF2 DPF2 TMEM128 PLEKHA5 NLRC3 KCTD20 IGF2BP3 PKNOX2 RBL1 ANGEL2 ATAD2B NECTIN2 PCSK4 RGS7 MRPL1 MAP3K21 CDCA7
NFXL1 ZNF655 CYBC1 MBIP ONECUT2 ACBD5 GDAP1L1 HMOX1 ATP23 TRAF7 KMT2D LOC100520992 HTT SPART SYTL4 NT5DC2 EIF5B ARHGDIB CLCN6 VPS8 PPP1R7 SLC35D1 GUCY2D E4F1 MTIF2
ATG4C EMILIN2 ZXDC LOC100624149 DONSON UNK PTPN1 LSM3 CEP192 MMGT1 DENND11 LAMC3 DDX42 KCTD1 RINL OCRL TRMT2B RRN3 F1RI37_PIG PFKFB1 NOLC1 FAH ZNF839 FGGY CKAP2L
NECTIN1 EGF OSBPL6 SIRT7 NDST2 SYT11 RPS2 RPS23 PHACTR2 AHCY MIR187 SUOX RARS2 SDE2 RPL3 ARSJ LOC102165849 WDR70 EVI5L TAF4B PPIL4 PCDH17 ATP1B2 LOC100624086 DQX1
CXCL9 P2RY14 MASTL PATZ1 TAB1 ARL4A LIMK1 ORC3 SORBS3 PFKL TRIB1 ASB8 HMGN3 NFYB FKBP1B LGALS7 LOC100522225 BAZ2A TIPRL VRK2 GDF9 ZNF217 TOPORS DUSP28 ESCO2-2
BPHL TMPRSS2 LOC100513800 VIRMA CGN FAM221B ORMDL3 CREM CDPF1 COX15 ABCC3 PNPLA8 E2F5 TMEM106B LOC100514009 PRKD1 ALKBH4 NPFF MYOM1 GTF3C1 SLC9B1 ZNF518B AQP3 ABRAXAS2 DLL1
EMILIN1 TUSC3 STK10 DDX23 LCN15 TP23 RBM5 KIF24 RBM48 NUDT17 NHEJ1 PIGQ GMPPA PHF10 CD38 FOXD4 IL15 TRUB2 RERE BCL2L13 RHBDD3 MIR107 CDR2L XPO5 LOC110259162
ATP6V1H LOC100522401 CARF ARGLU1 EML3 SLC30A8 TMEM154 RTTN CD99L2 CD84 MAN1A1 ENOX2 CCL4 AGAP3 LAMTOR4 PRIM1 SLC16A10 CDK14 SLC7A9 ZNF582 WASHC1 TRIM15 BANK1 SOCS5 CLDN1
ITGB3 PDIK1L MYH1 GRB7 KDM8 IGFALS SAE1 NDUFS7 LIFR MYC RBFOX2 KCNJ13 SMAP1 KCTD12 TSPAN13 ARSB ERGIC3 SLC26A5 SLC41A3 PALMD PABIR2 CALCR MIR23B COPS5 MED1
GALM VTA1 NCL C1QTNF7 DENND6A F10 MIGA1 MORN2 PFDN2 RNF20 MPDZ MAPKAPK5 NUDCD1 UBE2D4 DENND1A IL17B MRPS31 LIF LOC100523244 ELP1 ASNS MED12L DCBLD1 ADAM12 SLC30A5
INF2 SLC5A6 PSMD8 DELE1 MON1A ALG13 STOML2 ZNF410 SLITRK5 ASXL1 DHX36 CUX2 HINT3 DDRGK1 METTL25 GRAMD1B PTPN21 QRSL1 GDAP2 CYP21A1 DRD2 GOLGA5 RPP38 ZER1 BSPRY
SCN4A CYP2W1 LOC100153205 PSMD10 AGPAT4 DNAJB14 HMG20A SIRT1 NR3C1 PDAP1 ZBTB10 KATNAL1 ABTB3 ZNF184 NEDD8 CLIP1 LOC100153925 ZNF831 LRRFIP1 RGR CNTLN GJB1 SENP2 OAF AURKA
UTP4 SIGLEC5 SLC38A10 DPH5 TMEM185A CCDC66 STX1A ANKS1A TMEM126B CDK3 BCL6 JCAD DEPDC5 UPRT P4HTM GPR183 ARMC9 ESF1 DLST SOX21 VANGL2 SRGAP2 WDR46 PERM1 DNAJB9
PRMT1 OPRK1 PDIA2 VPS35L C5orf30 STRBP MIR7-2 CLIC5 B3GALNT1 CASP9 PLPP7 XKR6 A0A480RQR3_PIG EFHD1 A0A287BGX5_PIG ARHGEF3 GOPC ZNF629 ZC2HC1A ZFAND2B TELO2 VPS53 GPC1 NHSL3 INTS4
IPO11 ADPRH C12orf49 DCTN3 GLCCI1 CYB561D1 MCM3AP TMX3 UFM1 ZNF514 LIPG NDUFAF7 AZI2 GRB10 GABARAPL2 MIEF1 STEAP1 NUDC VPS41 RAB22A WIPI2 RPUSD3 CUL2 RPF2 CACNG4
MIR9-1 HNRNPLL PDGFC ARHGEF7 DUOXA2 RIPK3 DCLK2 FAM199X KIF15 B4GALNT2 PRKD2 CCDC127 FAM114A2 TMEM41A PKP1 LOC100153340 MTMR7 ORAI1 LOC100624152 BPIFB2 NEDD9 MYNN PFKFB2 EFL1 CSKMT
GLI2 MED23 GGACT RIPK1 I3LA07_PIG ACIN1 VMP1 ZNF48 MRPL46 ARHGAP17 TIPIN SLC75A1 CEP95 EBPL XPNPEP3 TICAM1 BLTP3B CCT8L2 GOLGB1 TIMM22 HIBCH EMCN XIRP2 DOK5 MAP3K14
UST ACP6 NCBP3 ABHD6 FBXL3 ACYP1 OXCT1 NAA30 RAP2C HNMT PBX3 COX10 KCP ING1 SDC3 GPR15LG OXNAD1 ZNF318 NOS2 HSD3B1 RBBP5 ZNF711 LHPP PYM1 RMI2
AAAS TLE1 ZNF536 I3LND9_PIG NDUFAF3 SH3BP2 ARHGAP18 SPATA13 ENTREP2 AAGAB SALL2 YLPM1 PRMT9 DSPP XRCC1 MCAT LOC100515837 MYCT1 ARHGAP15 GTF3C6 AMER1 LIN54 HAUS6 THNSL2 BMP7
FGR SLC9A9 SNX1 PPP1R1A ITPRIP SLC26A7 SLC38A5 NEMF ABCB6 FBP1 SMARCD1 TRAPPC12 POLR3C TIA1 EMILIN3 LOC106506400 SNX25 LSM14A PLEC RAB3IP RASSF1 ABCA7 SLC66A3 NES PAQR4
SCCPDH KLHL20 PCNX4 PM20D1 ZNG1 PPP1R13L LOC102161654 EXOSC8 UTP18 BOK ZNF572 TAMM41 RCBTB1 MICALL1 GRP MSH2 MRPS18A TACO1 SPON1 SEMA6D GTF3A CDC20 GPC4 CDAN1 INPP1
SART3 DDX47 ARHGEF38 TTLL10 SMNDC1 LRRC41 GRTP1 CLDN17 DNAJC14 LOC100152878 AP5M1 DPF3 TLR6 PITX3 PLXND1 CCDC97 ENTREP3 TNFRSF4 ICMT CLDN11 SCAF1 NIPAL4 DNAJC21 CYB5D2 IKZF4
TFPT FRMD4A TMA7 SLC30A3 RBM23 DUSP4 FMO5 GGT5 DACH1 LOC100515166 ERMAP FBXO42 TBC1D23 METTL9 FAM170B SLC22A3 CYTH4 ADAMTS20 PIP4K2B PLBD2 BCORL1 KIAA0930 HSF2 TMEM120B CAPRIN2
HSD17B1 EXOSC4 CDK1 MTR DNTTIP1 REXO1 FCN1 CEP76 RTN4R CPSF2 PAXBP1 SCAI STAG1 ALDH1L1 PPME1 PSMA2 EIF2AK2 SLC22A15 ESYT2 CDKN2A POLR3GL B3GLCT IHH HCST FOXB1
MESP2 C2orf88 PLA2G7 A0A5G2RBJ3_PIG CCAR2 ACADL LOC100524431 RIC8B INO80E BACH2 RUNX1 DVL1 FBXO25 NUP42 ADAM28 MBTPS1 GCLC ZFAND2A ASPHD2 NCMAP TSHZ1 ALG12 CFAP20 WDR87 CIAPIN1
ADAP1 PCGF1 RAB3GAP1 MMD PWP2 PLEKHA2 RIC3 SYT9 IFT122 DYNC2H1 FPGS PIANP RAD54L2 LOC100152873 HEYL INPPL1 SMIM19 LOC100621521 PGM2 ARL10 PSMD6 THOC6 IMMT VRK3 NTRK3
ZBTB48 GSG1L WRNIP1 EML4 LOC102158693 MYH14 WRAP73 CD44 AMDHD2 SHISA2 IPO9 TBC1D1 AKT2 KTI12 TMEM139 ARL6 DHCR7 CCN3 HACL1 DGKE SRXN1 EXTL3 USP35 UBQLN4 MRPL28
NCAPG2 TRMT10A A0A5G2RHI4_PIG IKBKE ZC3H6 NXT2 GSDMD ICE2 PRR30 TTC14 PHLPP2 CBX4 NPRL3 PIH1D1 FFAR4 CNOT3 PTGES3 DNAJA4 DOCK9 ANKRD46 NTAQ1 LRRC40 MOSPD1 IFT43 ABCC1
THSD7A ITGA2B LOC100518330 ALDH4A1 NOSTRIN TUT7 NMUR1 CYP2D6 TP53RK LGI1 INTS14 EMC8 P3H2 FICD PHF12 EXO5 ANGEL1 AP4B1 ABCG5 GPSM3 PLA2G3 SNX19 SELENOT PPM1L PTH1R
VPS52 PFAS TAC4 STEAP4 TMEM37 RAB26 ANKRD16 MYCBP2 MSI2 DMTF1 DDX21 CCDC82 LOC100523624 MTPAP NABP2 MTFR1 C19orf12 SEC22C DOLK I3LKY7_PIG HAND2 BARD1 MECP2 ITGB2 PRSS56
MSANTD2 SMARCAD1 PDE9A CERT1 GRHL2 LOC100524144 ACOX3 SLC25A20 CGRRF1 GZMM PRKCG COASY FNTB C1orf131 NKD1 KCNA3 NRROS MED15 KLF8 TSSK4 SOX11 TPP2 GTF2H2C UBE2J2 TACC3
MCRIP2 FHIP2B PSMA5 IL18R1 RLF MRPL38 STAMBP HHAT PA2G4 RFC4 NSRP1 TMEM204 GAA CARNMT1 SENP1 ZNF287 LOC100511937 KDM3A LPIN1 CHDH HES7 TFE3 TMEM109 IRAG2 CEP68
